# PMC3766266-1476-4598-12-70-S2.xlsx-DePreter 24 Up-Gene ID

Organism: Homo sapiens
Source: Enrichr library Rummagene signatures
Set type: gene sets mined from supplementary tables of open-access papers
Resource: https://rummagene.com/

Labelled up (926):
SLC12A9 SH2B1 STRADA ANXA2P2 FUZ TMEM92 CYP11B1 MMP25 GPR25 PLSCR3 RGS16 SETD1A CDKN2B APOBEC3B STAT6 ISG15 PRB3 TRMT61A C1R HLA-DRB1 MOSPD3 BAG3 SLCO2B1 SPTBN1 DOK1
SRGN PCDH9 CGB8 SSPN AKR1C3 CD83 FLNA NLGN3 GBP3 MORN1 HIPK2 MAFF CXCL3 SYP KCNQ1 MT2A HLA-DRA PLEC CENPO LILRB5 PHACTR2 MRPS34 RGL1 MVD FKBP8
FZR1 CCL2 CHPF2 NFATC4 RCAN2 APOBEC3D ICOSLG ACP6 FGFR2 CHPT1 ARMC6 GPC3 LIME1 VSTM4 HABP4 RHBDF1 CDK10 GALT GSK3A BRF1 PA2G4 TSPAN4 LGALS3 NRN1 KIFC3
RARRES2 CCDC106 VDR PXDC1 IFI30 ZNF384 KCNS1 IFI27L2 BRWD1 FGL2 LRCH4 STBD1 FOXP3 GDF15 ZSWIM8 S100A4 IGFBP5 PTGES2 GRIP2 FSTL3 ZYX TFE3 TXNRD2 TFPI RNF121
TUBB6 DDX54 HNRNPUL2 BCAS1 AOAH S1PR4 PDZD2 IL1R1 DMPK AEBP1 GP1BB PER1 CSF3 KANK3 GABRB1 MLXIPL IQCC FADS3 GSK3B TNFRSF12A MAP6D1 ZNF536 CRTC1 OXCT2 AQP6
ADAP1 SEMA3B ARHGEF1 CADM3 CCDC71 TSPYL2 ANG RBM17 PRRC2A PLCD1 MINK1 CACNA1A MT1X CELF3 B3GAT3 CCN2 THBS1 CXCL2 PSD FRMD4A CLCC1 LDB1 LHB OGFR DELE1
PCSK5 ATP8B1 CHL1 FOLR3 TPBG NPFFR1 MAP2K3 EMP2 ADRA2C SERPINA1 CEBPB PNMA3 PHGDH SRCAP SHARPIN PAOX MAP4 GPR183 ITIH5 ETV4 LPL DKKL1 CYP27A1 TMEM214 BMP1
EPB41L2 IFI27 SERPING1 ALS2CL RIPK4 FOLR2 CHST8 TMEM121 SRPX2 DDX31 TMED9 PGGHG SMOX FOXJ1 PTGDS PPP6R1 BST2 BACE2 AHNAK NR4A1 CLCN7 SMO USF2 APOL2 TGFBR3
FBRS APOL1 PDE8B RAB3IL1 RANBP3 GGT5 CPEB1 WNT11 EPHX1 KLHL3 HEPH IFITM2 SMAD6 OLFML3 TSPAN5 GAA TMEM63A CFLAR NR4A2 DHX32 HDAC7 STAR SPON2 USP32 WARS1
DYRK1B CNN1 PNPLA2 RRBP1 A4GALT PFKL THBS4 IGF1 TPMT PARVA SLC2A14 STARD13 MYL9 AKR1C4 SLC36A1 NPTX1 MYL10 EML3 ZFHX2 CFD PICK1 BBC3 ADAM23 PHF1 RHAG
UCN COL7A1 ERBB3 COL14A1 SRF ABCB6 VGF FKBP2 ZCCHC24 NAGLU HHAT UNC45A HPGD F2 MIER2 THY1 OSGIN1 SLC39A8 SPHK2 ZFPL1 C2CD2 AAMDC FUT7 SLC2A3 LRPAP1
ARID5A POLG ESRP2 CSF1 SOCS3 NR4A3 SCARA3 PTGES ATP1A2 TRIM3 FBXW12 ST6GALNAC2 KDM5D PDGFB ARMC9 INF2 KCNK1 ITGB7 ARHGEF10 RGS11 CD14 ARHGAP15 SSNA1 TNFRSF10C SLC35C1
CGB2 TSR2 ITGA6 CGB1 AKAP13 PALLD GABARAPL3 SST CD151 UBTF HLA-DRB3 FAM114A1 CLDN5 CGB5 GNG12 LIMS2 PFKFB3 MYO6 NECTIN2 PTGS2 GAS2L1 XAF1 ALPK1 HRH3 S100A10
INHBB SYNGR2 MGLL NAB2 ST3GAL4 CBR1 CLDN14 NBN HAMP FGF18 ASGR2 CFAP410 BCL6 RTL8B MMP14 MYOT LILRB1 SLC38A12 HLA-DMA PLCE1 CRLF1 CGB7 LILRA1 DOHH ANKRD2
TFAM ADCY3 ANGPTL4 FCGRT ANXA2 SYNGR1 FMNL1 IGFBP4 KLF9 PTMS TCAP APOD PAK4 RUNX1 BIRC7 LILRA2 MATK SNCA TP53I11 PENK NCAPH2 RNF167 SOD3 MAPK8IP2 GRB14
TPSB2 FOXO4 TIMP3 DTX3 CSPG4 GPC1 ATXN2L DCN PTCRA MEF2D TTLL3 PBX2 SIRT5 SPAG8 IGSF9B AGPAT2 CD99 KYNU ABLIM1 HSD17B14 COL9A3 APOC4 LDB3 C3AR1 PLD2
ARFGAP1 TFAP2A TPP1 B9D1 GRIN1 TENT5A CEBPD CAVIN1 ATP1B3 NT5C CD79B PMEPA1 CIZ1 TAC1 SCAMP2 HCFC1R1 PRB2 NDRG2 PALM2AKAP2 TASL ATF5 TNXA PRH1 NEFH MXRA8
TULP3 ADGRB1 TWF2 KRI1 ABLIM3 ABCA8 NOD1 EVX1 APOA4 DEDD CD74 SNAPC2 APOBEC3F MSI1 LILRB2 TMEM59L LILRA4 GLI3 SFRP4 CLEC3B SH3PXD2A ACSBG1 AMN IGFBP6 KLF5
GTF2H3 S100B CYP11B2 TNFRSF14 MYOF AP1G2 DLG4 ANGPTL7 MUC5AC TRIM17 CABP1 CD63 MAPKAPK2 ITSN1 GNB3 ARPC1B APOBEC3H S100A11 EPS8L1 IGFALS KCTD17 TPD52L1 CD79A ELK1 MAP2
CRYAB IER3 ACAP1 VAMP5 ZDHHC14 LHFPL2 RECQL4 IL13RA1 LMNA LEPROT NPR1 ZFTRAF1 EMP3 SEMA3F UBA7 ERN2 MAMLD1 EML2 FBLN2 PPP2R2B DUSP3 TBKBP1 SFXN3 CH25H HCN2
PVR ASB6 REST SLC25A10 TPM4 GLP1R FMOD SERPINA3 MAP1A MRC2 NR0B1 ATP5MC1 TNS4 CHRNA2 TUBA4A GNL1 CARD10 LAMB2 LTB4R2 IBSP SLC50A1 ITPR3 SYDE1 SFTPC IL1RN
NCOR2 RAB5C BPNT2 ACSM5 PTPRZ1 TRMT2A E2F1 AKR1C2 SASH1 GANAB RPS6KB2 CSRNP3 KCNA6 PAF1 VPS11 TNS1 TNFRSF13B RBM41 GSDMD MBP TSPAN8 CDH15 TNPO2 ELAVL3 PAMR1
PCYT1B B4GALT7 ZNHIT2 HOXB3 GSTT1 RNPEPL1 TOMM40 TNFRSF10A CFH GPM6B AMPH HAUS5 HS1BP3 SRC LPCAT4 GPR162 TPSAB1 BLVRB CCN1 NOTCH1 PITX3 CASP9 WLS LTB4R CCND2
POU2F2 CC2D1A TAF13 ATG2A KLF6 ARHGEF15 MYRF SCNN1A THAP3 TMEM109 SLC4A7 PDLIM4 TERT NQO1 HSPG2 MAPRE3 SLC7A8 GPX3 WRAP73 ATF3 WIPI1 ADAMTS1 CXCL1 CCDC9 PLPPR2
EPHB4 THBS3 FXYD1 PPFIBP1 MRPL28 VWA5A CAV2 GNAO1 PLEK LTBP4 KLF4 CLPTM1 ARID5B PPAN-P2RY11 STK11 CDKN1A IPPK RIN1 OGDHL ITGB4 ARHGEF6 TAF15 ZNF787 S100A8 PTPA
HOXC8 PMP2 DHX34 TNK2 MOCS1 TNFRSF1A EGFR POMT2 GOLGA2 RTL8C HNF1A NRIP2 IGSF1 WDR62 PLOD3 NRXN1 SEMA6C DUSP2 DAPK3 TGFBI SRPX ITGB8 FGFR1 SLC15A3 CEBPE
ARVCF EIF1AY RTL8A TRMU FOXO1 CORT CBX6 FXR2 PIDD1 RDH16 FAM174C EMILIN1 CD7 DNAJC4 CAVIN3 PARD6A AOC3 RALYL GPR17 GIT1 OTUB1 MEX3D GOLIM4 FILIP1L MAL
PPT2 S100A6 PRB1 AGAP2 MT3 ROM1 NFIC SRRM2 GAS7 FOSB SERPINF1 ANXA6 TACC1 PTAFR DENND2B KANK2 GBP1 FLRT2 ASIC4 YBX3 F11 STARD3 GRIK5 PDCD1 LILRA6
EIF1AX GABARAPL1 B4GALT4 ECHDC2 SDK2 MAT1A GPR27 ESRRA HLA-DRB4 NOL6 TPCN1 FAM3A C1S PON2 CRP HR STC2 GADD45B EPN1 MIA TFDP2 DNM1 SLC1A5 FST LAMA2
KLK1 DDX3Y H6PD ATOSB MYBPC3 TYROBP ZC3H7B FURIN BMP7 TK2 AHR CFI TNFRSF1B PLLP UGCG NHLH2 DUSP5 FLNB SOX10 SIRT2 AEN CALD1 TNXB CRABP2 EMP1
PLP1 IFITM3 C3 LTA COL11A2 HLA-DRB5 NRXN3 SOWAHC TRPV6 EMD ZNF219 BEST1 PRELP CLU CDKN2A CD70 PLAUR C2 BIN3 PRH2 C2CD2L PTN HOXD9 MMP19 USP6
APOBEC3G SPTBN4 ACAD10 SPACDR ACP5 RNF19A KIF1A SPTB USP5 DYNC2I1 SQSTM1 CGB3 BORCS6 MUC1 PPAN KRT8 PTGER1 DOK5 EGFL7 POU6F1 GRWD1 TMC6 IKBKG MICALL2 MDFI
ADARB1 RORA DNAJC1 GBP2 UNC119 ATG4B EDNRB LMTK1 MFGE8 TRAPPC9 KLF2 PPP2R5B AXL MX2 CHPF AP3B1 TNFRSF10B HSF4 KNOP1 CEND1 LRP3 WNT10B TRPC4AP CNPY4 TM7SF2
PRX TNFRSF10D COL5A3 GNAI2 SNPH METRN COL16A1 PRB4 DOK2 AVPI1 RAB31 LGALS1 CALCA OSBPL1A LILRA3 CHRNB2 RAB20 ITGA7 MICOS10-NBL1 TBXA2R NBL1 ADM NPR2 SPDEF PLCH2
EFNB1 NPEPL1 CYP1B1 MX1 SAMHD1 PIEZO1 FMO2 AKR1C1 ASPA RHOG DHRS3 TCF15 CTSD ZFP36 ATP10B FERMT2 CADM4 CAPN3 SYNJ2 TPPP PLAAT3 SYT5 PDE4A TGIF2 TRADD
PHLDB1 CPNE7 AAAS NFKBIA NEFL DNAJB1 PDGFRL RARA MCF2 SLC25A22 ARG1 FOSL2 ALLC LGI1 SPATA2L CRISPLD2 SELPLG FOXC1 IFI27L1 NDST1 INSIG1 SPOCK2 CCND3 UNC13A ARAP1
ENDOD1 VSIG4 MPZ CIDEB GIPC1 SEMA6A SDC4 KCNF1 ZNF205 TMEM140 SLC6A8 STC1 PLAU INHBA TTC38 LPIN2 PTX3 NNMT RFX2 KIF1C FXYD2 REM1 NIBAN1 CDH19 TUT1
COPZ2

Study: PMC3766266
